Organism: Caenorhabditis elegans
Source: Alliance of Genome Resources disease annotations
Evidence codes: IEA electronic annotation

Associated genes (1):
- ras-2 (R-RAS related): implicated via orthology, IEA based on MRAS (Hsa)

Disease: Noonan syndrome 11
A Noonan syndrome characterized by clinical characteristics of Noonan syndrome, varying impairment of intellectual development, and cardiac hypertrophy that has material basis in heterozygous mutation in the MRAS gene on chromosome 3q22.3.
Identifier: DOID:0112169
Synonyms: MRAS-RELATED CONDITION; NS11
Parent terms: is a autosomal dominant disease; is a Noonan syndrome
